# inositol bisphosphate phosphatase activity

Organism: Xenopus tropicalis
Source: Gene Ontology annotations
Aspect: molecular function
Evidence codes: IBA biological aspect of ancestor

Catalysis of the reaction: myo-inositol bisphosphate + H2O = myo-inositol phosphate + phosphate.

Genes annotated directly (1):
- inpp5k (inositol polyphosphate-5-phosphatase K): enables, IBA

Further genes annotated to more specific terms (2):
bpnt1 inpp1

Identifier: GO:0016312
Parent terms: is a inositol phosphate phosphatase activity
Child terms with annotated genes: inositol-1,4-bisphosphate 1-phosphatase activity (2)
